Organism: Rattus norvegicus
Source: Gene Ontology annotations
Aspect: biological process
Evidence codes: IEA electronic annotation; ISO sequence orthology

Genes annotated directly (1):
- Trim58 (tripartite motif-containing 58): involved in, IEA; ISO

GO term: positive regulation of erythrocyte enucleation
Any process that increases the frequency, rate or extent of erythrocyte enucleation.
Identifier: GO:0061931
Parent terms: is a positive regulation of cellular component organization; is a regulation of erythrocyte enucleation
Regulates: positively regulates erythrocyte enucleation
